ZBTB45 (zinc finger and BTB domain containing 45)
Homo sapiens, ChEA3 tissue library, endocrine glands

Content: genes co-expressed with the factor in samples of this tissue

Co-expressed genes (300):
CTNNBIP1, INTS12, RP11-211N8.3, COPS7A, ZSWIM9, KCTD21, TIRAP, ERP29P1, HMGN2P27, RMI2, RPS2P35, CNGA1, RP11-111F5.5, RGPD4, TIGD5, RPL29P33, DAZAP2P1, PFDN1, TRMT61B, CHCHD6, TMEM139, TUBB7P, RP11-272G22.2, MTCO2P15, RP11-277B15.1,
RP11-409K15.1, LRFN1, TUBBP10, PRPF31, HNRNPCP4, RP11-972K6.1, DEPDC5, RP11-570P14.1, ATG9A, CDC20P1, OTX1, RP11-555K12.2, YBEY, CTD-2369P2.12, PTTG2, SLC17A8, PDF, RP11-820K3.2, VPS51, CRYBB2, RPL5P6, RPL21P28, AC008264.4, OSR2, HOXA7,
ZNF239, ZC3H18, PMS2P5, SPIN4, AC090804.1, RP11-196I18.3, CCDC28B, RPSAP17, RPL21P131, KNOP1, RP11-313P13.4, BANP, GLI4, COMMD7, ZDHHC4, BLOC1S4, CDC20, RP4-673D20.3, RP11-509M23.1, CTD-2583A14.9, EEF1A1P42, RPUSD2, ONECUT1, RPS2P52, MGAT2,
ITFG2, NSUN7, CCT7, UFC1, IFI35, TPSB2, BSCL2, CCDC34, CDK4P1, CTD-2192J16.24, CUL7, MIGA2, C2orf80, FAM234A, THNSL1, ZNF749, SHARPIN, CHCHD5, HDHD3, RFC2, MTCO3P21, VSIR, CPSF3, NUDT15, GAP43,
SYNGR1, RP11-79P5.3, MRPL50P2, ALKBH6, FAM153A, GPR26, FAR2P2, RPS9P1, POLE3, AKR1D1, AGBL1, TST, DLAT, ACTR3C, RP11-104D3.2, CENPN, RP11-864G5.1, RP11-180P8.5, TMEM132B, MTHFS, CFAP418, PEX11B, AC009060.2, ATG4B, ZNF816,
APEX2, RHOF, RP11-166B2.1, LYAR, DDX56, COMMD8, ORAI1, TRIM6, OTUB2, DPF2, SPDYA, TRIP10, RP11-43F13.1, CDT1, UPK3B, GOLPH3L, USP9YP4, NSFL1C, PNMA1, ST20-MTHFS, MPST, GPRASP2, MAML3, PATE4, MRPS26,
AL022067.1, H2AZ1, ZC3H12B, IMPG2, SLC25A34, RPL31P7, GTSE1, LARP6, CD99L2, APOH, EEF1B2P3, FNDC10, GPT2, RAD9B, TP53RK, RPL36AP26, EXOSC3P1, PLA2G4D, RPS7P15, IL17RE, FOXD2, EXOSC3, UBE2E3, LRRC74BNL, HSPE1P11,
WDR97, SYNC, RPL7AP31, MRFAP1L1, AC079753.4, WDR45, TSR3, PORCN, LIN37, APEX1, EEF1A1P38, CAVIN3, TRHDE, RP11-6K23.1, ZC3H10, NDUFS3, RP11-326E7.1, PSMA7, DHRS12, USP5, MRPS6, HMGN2P4, HMGN2, RP11-393N4.2, DNAH9,
ZNF19, CHKB-CPT1B, MSI1, PCDHA5, RP11-477G18.1, AC243587.1, HMGN2P5, PRELID1, NADK2, MIS18A, APIP, PTPN22, CHMP4A, RRP7A, RPS2P4, ZBTB45P1, CLUL1, C8orf76, GOLM2, KRTAP5-2, AMMECR1L, OPA3, RP11-597G23.1, RIN1, RPSAP69,
OVOL1, REP15, VSX1, CBR3, GLUD1P3, ST6GALNAC6, ASPSCR1, RP11-1223D19.1, RBFA, XXBAC-BPG181B23.6, TUBB4B, PSMC5, RP11-204M4.2, DDT, COX8A, KBTBD8, ANKRD40, IFNLR1, ARL5C, AC068044.1, GFOD3P, HCAR2, AC213203.1, IL17RA, POLR2A,
RP11-903H12.5, TRIOBP, FAU, AARSD1, VPS54, AC068279.3, TRIM65, ARNT, TSSK1B, RBM10, ANG, RP11-403P17.5, RP11-73B2.6, KIAA0040, ZCCHC18, RP11-100G15.10, MRPS31P4, GUSB, ALX3, MIPEPP3, LANCL2, ULK4P1, TTC36, RP11-262H14.11, AC027682.1,
AC108938.5, PTCHD3P1, RP11-27I1.4, AC018804.6, RAB1B, RP5-905H7.10, BUD23, STRIP1, C6orf47, SORD2P, RAB13, ENPP7P3, RP11-104G3.2, MED18, MAL2, ACYP2, MICE, FAM236A, SAA2-SAA4, GPN1, SPSB4, RPL23AP1, GREP1, RP11-23J9.6, RPS21P4
